Lymphatic Endothelial Cell, lymph node
Homo sapiens, Human Reference Atlas ASCT+B tables

Located in: Paracortical Sinus; Medullary Sinus; Efferent Lymphatics
Organ: lymph node
References: Xiang M, Grosso RA, Takeda A, Pan J, Bekkhus T, Brulois K, Dermadi D, Nordling S, Vanlandewijck M, Jalkanen S, Ulvmar MH, Butcher EC. A Single-Cell Transcriptional Roadmap of the Mouse and Human Lymph Node Lymphatic Vasculature. Front Cardiovasc Med. 2020 Apr 30;7:52. https://doi.org/10.3389/fcvm.2020.00052. PMID: 32426372; PMCID: PMC7204639.; https://doi.org/10.3389/fcvm.2020.00052; Takeda A, Hollm√©n M, Dermadi D, Pan J, Brulois KF, Kaukonen R, L√∂nnberg T, Bostr√∂m P, Koskivuo I, Irjala H, Miyasaka M, Salmi M, Butcher EC, Jalkanen S. Single-Cell Survey of Human Lymphatics Unveils Marked Endothelial Cell Heterogeneity and Mechanisms of Homing for Neutrophils. Immunity. 2019 Sep 17;513:561-572.e5. https://doi.org/10.1016/j.immuni.2019.06.027. Epub 2019 Aug 8. PMID: 31402260.; https://doi.org/10.1016/j.immuni.2019.06.027

Gene markers (9):
NUDT4, LYVE1, CLEC4M, ACKR4, CAV1, CD209, CLEC4G, NT5E, MARCO

Protein markers (22):
- ACKR4+
- ACKR4-
- CAV1+
- CD209+
- CD31+
- CD45-
- CD73+
- CD73-
- Claudin 11-
- ICAM1+
- Lyve-1+
- Lyve-1-
- MARCO+
- MARCO-
- MFAP4+
- MFAP4-
- PDL1+
- Podoplanin+
- Prox-1+
- STAB2+
- TNFRSF9+
- TNFRSF9-
